Organism: Homo sapiens
Source: DisGeNET, all sources
Class: Disease or Syndrome

Score 0.3 or more (10):
ADORA1, BAD, C3, CASP9, ILK, SOD1, SOD2, HTRA2, CYCS, NDRG2

Disease: Posterior Circulation Transient Ischemic Attack
UMLS: C0472381
